COTL1
Homo sapiens, Harmonizome dataset Pathway Commons Protein-Protein Interactions

coactosin-like F-actin binding protein 1. This gene encodes one of the numerous actin-binding proteins which regulate the actin cytoskeleton. This protein binds F-actin, and also interacts with 5-lipoxygenase, which is the first committed enzyme in leukotriene biosynthesis. Although this gene has been reported to map to chromosome 17 in the Smith-Magenis syndrome region, the best alignments for this gene are to chromosome 16. The Smith-Magenis syndrome region is the site of two related pseudogenes. [provided by RefSeq, Jul 2008] (NCBI Entrez Gene Database, 23406)

Link: http://www.ncbi.nlm.nih.gov/gene/23406
Set type: interacting protein
Association: protein-protein associations from low-throughput or high-throughput protein-protein interaction data
Measurement: association by data aggregation

Genes (12):
ACTB, IKBKE, ALOX5, CD2BP2, PRKAB1, TERF2IP, PINX1, ACTA1, UBC, VHL, ACTG1, ELAVL1
